# resistance to chemicals: decreased (isoflurane)

Organism: Candida albicans SC5314
Source: Candida Genome Database phenotype annotations

Genes whose perturbation gives this phenotype (1):
- DOA1 (Doa1p): null, homozygous diploid, classical genetics PMID:17379712

Parent terms: is a resistance to chemicals: decreased
